microRNA set: CLVS1
Species: Homo sapiens
Database: miEAA, miRTarBase mature

microRNAs (2):
- hsa-miR-192-5p
- hsa-miR-215-5p
